FAM107A (Homo sapiens): relations recorded in curated interaction databases

FAM107A interacts with ACTB (BioGRID) [PMID 28604741]; AGMAT (BioGRID) [PMID 28604741]; ANKRD49 (BioGRID) [PMID 33961781]; APPBP2 (BioGRID) [PMID 28604741]; AUH (BioGRID) [PMID 28604741]; AZI2 (BioGRID) [PMID 28604741]; BEGAIN (IntAct/BioGRID/HPRD) [PMID 16189514]; BIRC8 (BioGRID) [PMID 28604741]; BTN2A1 (HPRD) [PMID 16189514]; CALCOCO2 (IntAct/BioGRID/HPRD) [PMID 16189514]; CANX (IntAct/HPRD) [PMID 16169070]; CCDC125 (IntAct/BioGRID) [PMID 32296183]; CCDC136 (IntAct/BioGRID) [PMID 25416956, 31515488, 32296183]; CCDC57 (IntAct/BioGRID) [PMID 32296183]; CCDC85B (IntAct/BioGRID/HPRD) [PMID 16189514]; COMMD1 (BioGRID) [PMID 28604741]; CPSF3 (BioGRID) [PMID 28604741]; CSNK1E (BioGRID) [PMID 33961781]; CTPS1 (IntAct) [PMID 17353931]; DAPK1 (IntAct/BioGRID) [PMID 29513927]; DCD (IntAct/BioGRID) [PMID 17353931]; DDX3Y (BioGRID) [PMID 33961781]; EFEMP2 (IntAct/BioGRID/HPRD) [PMID 16189514]; EFHC2 (BioGRID) [PMID 28604741]; EIF4A1 (BioGRID) [PMID 28604741].
FAM107A interacts with ESRRG (IntAct/BioGRID) [PMID 32296183]; FKBP6 (BioGRID) [PMID 28604741]; FKBPL (BioGRID) [PMID 33961781]; FSD2 (IntAct/BioGRID) [PMID 25416956, 31515488]; GFM2 (BioGRID) [PMID 28604741]; GOLGA6L9 (IntAct/BioGRID) [PMID 32296183]; HFM1 (BioGRID) [PMID 28604741]; HOOK2 (IntAct/BioGRID/HPRD) [PMID 16189514]; HSF2BP (IntAct/BioGRID) [PMID 32296183]; HSPA14 (BioGRID) [PMID 28604741]; HSPD1 (BioGRID) [PMID 28604741]; HTRA1 (BioGRID) [PMID 28604741]; IMMT (IntAct/BioGRID) [PMID 30021884]; IQUB (BioGRID) [PMID 28604741]; ITPRID2 (BioGRID) [PMID 28604741]; KRT15 (IntAct/BioGRID/HPRD) [PMID 16189514]; KRT19 (IntAct/BioGRID/HPRD) [PMID 16189514]; KRT27 (IntAct/BioGRID) [PMID 32296183]; KRT40 (IntAct/BioGRID) [PMID 25416956]; KRTAP4-12 (IntAct/BioGRID/HPRD) [PMID 16189514]; LDOC1 (IntAct/BioGRID/HPRD) [PMID 16189514, 31515488]; LMO3 (BioGRID) [PMID 33961781]; LRRK2 (IntAct) [PMID 24947832]; LZTS2 (IntAct/BioGRID) [PMID 25416956]; MEIOB (BioGRID) [PMID 28604741].
FAM107A interacts with MID2 (IntAct/BioGRID) [PMID 25416956]; MTREX (BioGRID) [PMID 28604741]; MTUS2 (IntAct/BioGRID) [PMID 30886144, 32296183]; NEXN (BioGRID) [PMID 28604741]; NFKBID (IntAct/BioGRID) [PMID 32296183]; NINL (IntAct/BioGRID) [PMID 16189514]; PLSCR1 (BioGRID) [PMID 28604741]; PNMA1 (IntAct/BioGRID) [PMID 25416956]; POMP (BioGRID) [PMID 28604741]; PPP2R2A (IntAct/BioGRID) [PMID 17353931]; PSMD6 (BioGRID) [PMID 28604741]; RAB18 (BioGRID) [PMID 28604741]; RINT1 (IntAct/BioGRID) [PMID 25416956]; RNLS (BioGRID) [PMID 28604741]; SPATA22 (BioGRID) [PMID 28604741]; SPTB (BioGRID) [PMID 33961781]; TADA2A (IntAct/BioGRID/HPRD) [PMID 16189514]; TOMM20 (BioGRID) [PMID 33961781]; TRAF2 (IntAct/BioGRID/HPRD) [PMID 16189514, 31515488, 32296183]; TRIM37 (IntAct/BioGRID/HPRD) [PMID 16189514, 25416956]; TXN (IntAct) [PMID 17353931]; USHBP1 (IntAct/BioGRID/HPRD) [PMID 16189514, 25416956]; USP15 (IntAct) [PMID 17353931]; VIM (IntAct/BioGRID/HPRD) [PMID 16189514]; WDR47 (IntAct/HPRD) [PMID 16169070].